Set: PMC3766266-1476-4598-12-70-S2.xlsx-McArdleWilzén 12 Up-Gene ID
Species: Homo sapiens
Database: Enrichr library Rummagene signatures
Study: PMC3766266
Set type: gene sets mined from supplementary tables of open-access papers
Resource: https://rummagene.com/

Labelled up (970):
ABCA1, ABCA8, ABCC5, ABCD4, ABCE1, ABRAXAS2, ACAP2, ACIN1, ACTA2, ADA, ADAM10, ADAM19, ADAM9, ADAMDEC1, ADCY7, ADGRG1, ADGRL1, ADH1A, ADH1B, ADH1C, ADH5, ADIPOR2, ADNP2, ADO, ADPGK,
AGPAT5, AHCTF1, AHCYL1, AHNAK2, AHR, AK2, AKAP8, AKR1A1, ALAS1, ALDH18A1, ALDH1A2, ALG13, ALK, ALKBH1, AMT, ANGEL1, ANKRD10, ANP32A, ANP32B, ANP32CP, ANP32E, ANXA1, ANXA4, AP1G1, AP1G2,
APTX, AQR, ARAF, AREL1, ARF6, ARG2, ARGLU1, ARHGAP17, ARHGAP19, ARHGEF10, ARHGEF18, ARHGEF28, ARHGEF7, ARID1A, ARID3B, ARID4A, ARL6IP1, ARPC5L, ASF1B, ASPH, ASPM, ATAD2, ATAD2B, ATF1, ATG3,
ATP13A3, ATP5F1C, ATP5MJ, ATR, AURKA, AURKB, AXL, B4GALT1, BACE2, BACH1, BAG5, BAP1, BAZ1A, BCCIP, BCL6, BIRC5, BLM, BMS1, BORA, BRCA1, BRD7, BRD8, BTAF1, BUB1, BUB1B,
BUB3, C1GALT1C1, C1QB, C1R, C1S, C3AR1, CAMK2N1, CANT1, CASP8AP2, CAT, CAV2, CAVIN1, CBR4, CBX1, CCDC47, CCDC93, CCN2, CCNA1, CCNA2, CCNB1, CCNB2, CCNF, CCNJ, CCNL1, CCP110,
CD14, CD163, CD2AP, CD36, CD4, CDC20, CDC23, CDC25A, CDC25B, CDC25C, CDC45, CDC6, CDC7, CDCA4, CDCA8, CDH4, CDK11A, CDK11B, CDK2, CDK5RAP3, CDKN3, CDT1, CDV3, CENPA, CENPC,
CENPE, CENPF, CENPN, CENPU, CEP135, CEP162, CEP192, CEP55, CFD, CFH, CHAF1A, CHD7, CHERP, CHST15, CHUK, CIT, CKAP2, CKAP5, CKB, CKS2, CLEC4A, CLK3, CLK4, CLP1, CNOT1,
CNP, CNTRL, COL4A1, COL5A1, COL5A2, COL5A3, COLEC12, COQ2, COQ9, COTL1, CRTC3, CSF1R, CSGALNACT1, CSGALNACT2, CSRP2, CSTF3, CTCF, CTPS1, CTSC, CUL4A, CXCL12, CYP26B1, DAB2, DAZAP1, DBF4,
DCUN1D1, DCUN1D4, DDB2, DDX39A, DDX5, DDX50, DDX52, DECR2, DEK, DET1, DGCR8, DHFR, DHFR2, DHX15, DHX38, DHX8, DKC1, DLG3, DLGAP5, DMPK, DMXL2, DNA2, DNAAF2, DNAAF5, DNAJA1,
DNAJB5, DNAJC9, DNMT1, DNTTIP2, DOCK3, DOLPP1, DONSON, DPF2, DRAM1, DSCC1, DSE, DTL, DUS1L, DUT, E2F1, E2F3, EBP, ECM1, ECT2, EDRF1, EFNA5, EIF2B1, EIF2B2, EIF2S1, EIF4A3,
EIF4E, EIF4EBP2, EIF5, ELP1, EMC2, EMC7, EMC9, ENDOG, ENTR1, ENTREP3, ERH, ERLIN1, ESPL1, ETF1, ETFB, EVL, EXD2, EXO1, EXOC1, EXOSC10, EXOSC9, EXT2, EZH2, F12, FAF1,
FAM111A, FAM120A, FAM13A, FAM32A, FAN1, FANCI, FAS, FASTKD5, FBLN1, FBLN2, FBXL12, FBXO34, FBXO5, FBXW2, FEM1B, FEN1, FERMT2, FILIP1L, FKBP11, FKBP15, FKBP3, FMO1, FN1, FNBP4, FOXM1,
FSTL1, FTH1, FUCA1, FZD4, G3BP1, GALC, GAR1, GARRE1, GATB, GFPT2, GFRA2, GGA2, GGA3, GGCT, GGH, GINS1, GINS2, GINS3, GLRX, GLT8D1, GMNN, GMPR2, GNL3, GOLGA5, GPHN,
GPR107, GRAMD2B, GRIK2, GRK5, GSN, H2AC4, H2AC8, H2AZ1, H2BC13, HADH, HAT1, HCCS, HCFC1, HCK, HEG1, HELZ, HERC2, HEXB, HILPDA, HIRIP3, HJURP, HLA-DMA, HMGB2, HMGB3, HMGN1,
HMGN2, HMMR, HNMT, HNRNPA2B1, HNRNPAB, HNRNPC, HNRNPCL1, HNRNPCL2, HNRNPCL4, HNRNPD, HNRNPDL, HNRNPF, HNRNPH3, HNRNPK, HNRNPM, HOXD4, HSPA14, HSPA5, HSPBAP1, HTRA1, IARS1, ICE2, ICMT, IFI44, IFIH1,
IFITM2, IFITM3, IFNGR1, IGFBP4, IGFBP7, IKBKB, IL11RA, IMPDH2, ING2, INTS12, IQGAP1, IRAK1, ISL1, ITGAM, ITGB3BP, ITIH5, ITPRID2, ITSN1, JADE1, JADE3, KANK2, KANSL2, KAT2B, KAT6A, KCTD9,
KDM1A, KDM3A, KEAP1, KHDC4, KIF11, KIF14, KIF15, KIF18A, KIF18B, KIF20A, KIF22, KIF23, KIF2C, KIF4A, KIF4B, KIFBP, KIFC1, KLF10, KNTC1, KPNB1, LAGE3, LAMB2, LAMTOR3, LAP3, LARP4B,
LARP7, LBR, LDHA, LIG1, LIMA1, LIPA, LMCD1, LMNB1, LMNB2, LONP1, LOX, LPAR6, LPXN, LRBA, LRIF1, LRP10, LRRC37A, LRRC37A2, LRRC37A3, LRRC37B, LRRC59, LSM14A, LSM3, LUC7L2, LYSET,
LZTFL1, MAB21L1, MACROH2A1, MAD2L1, MAD2L1BP, MAGOH, MANF, MAPK1IP1L, MAPK9, MARK3, MAX, MBD2, MBNL1, MCM10, MCM2, MCM3, MCM5, MCM6, MCM7, MDC1, MDN1, MED14, MED20, MEF2A, MEF2C,
MELK, METAP1, METTL22, METTL3, METTL4, MEX3C, MFAP1, MFN1, MGA, MGAT1, MGAT2, MINDY3, MINPP1, MIS18A, MKI67, MKRN2, MLH1, MNDA, MORF4L2, MOSPD2, MPHOSPH9, MPP1, MPP3, MRPL3, MRPL39,
MRPL46, MRPL58, MRPS22, MRTFB, MS4A4A, MS4A4E, MS4A6A, MS4A6E, MT1X, MT2A, MTFR1, MTHFD1, MTMR4, MXD3, MYBL1, MYBL2, MYNN, MYOF, MYRF, NAA16, NASP, NCAPG, NCAPG2, NCAPH, NCK1,
NCOA4, NDC80, NDUFB8, NECAP2, NEDD8, NEK2, NEK4, NEK9, NEMF, NEMP1, NFATC3, NGDN, NGLY1, NHLRC2, NIF3L1, NIPA2, NMI, NNMT, NOAZFP, NOL11, NOL8, NOL9, NOLC1, NOP16, NOTCH2,
NPHP4, NPR2, NPTX2, NR1H3, NSD2, NSF, NUMB, NUP107, NUP160, NUP188, NUP205, NUP37, NUP50, NUP54, NUP85, NUP93, NUP98, NUSAP1, NXF1, ODC1, OGT, OIP5, OLFML2B, OPA1, ORC6,
OSBP, OSBPL11, OTUD3, OXA1L, OXSM, OXSR1, P4HA1, PAF1, PAGR1, PALB2, PALMD, PANK2, PAPOLA, PAQR3, PARL, PARP2, PARP6, PASK, PAXBP1, PAXIP1, PBK, PCDH8, PCLAF, PCNA, PCNT,
PDCD5, PDE8A, PDIA5, PDSS1, PDXDC1, PDXDC2P, PER2, PGAM1, PGAM4, PGRMC1, PGS1, PHLPP1, PIEZO1, PIK3R3, PIK3R4, PIMREG, PKD2, PKMYT1, PLCL2, PLIN2, PLK4, PLPP1, PLS3, PLSCR1, PLSCR4,
PNMA1, PNN, POGLUT1, POLA1, POLA2, POLD1, POLE, POLG2, POLI, POLR1C, POLR2B, PON2, PPIF, PPM1D, PPP1R8, PPP2R3C, PPP4R1, PPP4R3A, PPP6R3, PPRC1, PPWD1, PRC1, PRDX3, PRDX4, PRKDC,
PRMT5, PRPF3, PRPF38B, PRPF39, PRPS1, PRPSAP1, PRSS23, PSEN1, PSMA3, PSMA4, PSMC1, PSMC3IP, PSMC5, PSMC6, PSMD5, PSMD6, PSMG2, PSRC1, PTPRE, PTTG1, PTTG1IP, PTTG2, PTTG3P, PUDP, PUM3,
PXDC1, PYHIN1, QKI, QRICH1, RAB8A, RACGAP1, RAD51, RAD51AP1, RAD51C, RAD54B, RAD54L2, RADX, RAF1, RANBP1, RARS1, RBBP6, RBM10, RBM25, RBM28, RBM39, RBM5, RBM6, RBPMS, RCE1, RCN2,
RCOR1, RDH11, REC8, RECK, RECQL4, REPIN1, RFC3, RFC4, RFC5, RGL1, RHOA, RIOX1, RLF, RMDN3, RMI1, RMND5B, RNASE1, RNASE6, RNASEH2A, RNASEH2B, RNF111, RNF114, RNF130, ROCK1, RPA2,
RPAP1, RPS6KB1, RREB1, RRM1, RRM2, RSRP1, RTRAF, RUFY2, S100A10, SAC3D1, SAE1, SAMSN1, SAP30, SART1, SCAF4, SCFD1, SCML2, SEC11A, SEC13, SEC16A, SEC23A, SEC23IP, SEC24C, SECISBP2, SEL1L,
SENP5, SERP1, SERPINB1, SERPINF1, SERPING1, SET, SETBP1, SETD2, SETD3, SETSIP, SETX, SF1, SF3B3, SFPQ, SGPL1, SH2B3, SH3GL3, SHLD2, SHQ1, SIRPA, SIVA1, SKA1, SLC15A3, SLC20A1, SLC25A5,
SLC33A1, SLC35B1, SLC35G2, SLC7A6, SLF2, SLIRP, SLTM, SMAD4, SMAD7, SMARCA5, SMC1A, SMC2, SMC4, SMCHD1, SMPDL3A, SNF8, SNRPD1, SNW1, SNX1, SNX6, SP100, SPAG5, SPART, SPDL1, SPG11,
SPG7, SPRY2, SPTSSA, SQLE, SREK1, SRP54, SRPRB, SRPX, SRRT, SRSF1, SRSF2, SRSF4, SRSF5, SRSF7, SS18L2, ST6GAL1, STAB1, STAG1, STAT5B, STAT6, STIL, STK38, STOM, STOML2, STRN3,
STX3, SUCLG2, SULT1A1, SULT1A2, SULT1A3, SULT1A4, SUPT16H, SWAP70, SYNCRIP, SYNE3, SYPL1, TACC3, TAF1C, TAF5, TARDBP, TASOR, TASOR2, TATDN2, TBC1D1, TBC1D2B, TBC1D31, TCERG1, TCTN3, TEX30, TFAM,
TFDP1, TFDP3, TFG, TFRC, TGFBR2, TIAL1, TIMELESS, TIMM23, TIMM23B, TJP1, TJP2, TK1, TLK2, TM2D3, TM9SF3, TMED10, TMED5, TMEM165, TMEM39A, TMEM43, TMEM70, TMX1, TOB1, TOGARAM1, TOMM70,
TOP2A, TOP3A, TOPBP1, TOR1B, TOX, TPBG, TPP1, TPX2, TRAM1, TRAPPC11, TRIAP1, TRIM37, TRIM9, TRIP13, TRIP4, TRMT13, TRMT5, TROAP, TTK, TTLL5, TUT4, TUT7, TYK2, TYMS, TYW2,
U2SURP, UBA2, UBE2A, UBE2C, UBP1, UBR4, UBR7, UMPS, UNC13B, UNG, UPF3B, UQCRC1, UQCRFS1, UQCRFS1P1, USP24, UTP3, UTP6, VBP1, VCL, VCPKMT, VIM, VKORC1, VPS26C, VRK1, VSIG4,
WAPL, WBP1L, WDR26, WDR48, WDR74, WEE1, XPC, YEATS2, YIPF6, YTHDC1, ZBTB1, ZBTB11, ZBTB5, ZCCHC8, ZDHHC6, ZDHHC7, ZFYVE16, ZFYVE26, ZKSCAN7, ZMPSTE24, ZMYM3, ZNF106, ZNF107, ZNF146, ZNF208,
ZNF217, ZNF263, ZNF266, ZNF318, ZNF324, ZNF324B, ZNF410, ZNF493, ZNF561, ZNF562, ZNF600, ZNF606, ZNF706, ZNF729, ZNF852, ZNF880, ZNF91, ZNF99, ZWILCH, ZWINT
